pyruvate transmembrane transport
Canis lupus familiaris, Gene Ontology annotations

The directed movement of pyruvate across a membrane.

Identifier: GO:1901475
Synonyms: pyruvate membrane transport
Parent terms: is a pyruvate transport; is a carboxylic acid transmembrane transport
Child terms with annotated genes: pyruvate import into mitochondria (2)
Aspect: biological process
Evidence codes: IEA electronic annotation

Genes annotated directly (2):
- SLC16A3 (solute carrier family 16 member 3): involved in, IEA
- SLC16A7 (solute carrier family 16 member 7): involved in, IEA

Further genes annotated to more specific terms (2):
MPC1, MPC2
